Lung_Wang04_44genes
Homo sapiens, GeneSigDB

Table II. Description of Upregulated Genes in TF Downregulated LOX-L Cells Upregulated gene  > 2-fold; p < 0.05.

Tissue: Lung
Study organism: Human
Platform: Custom cDNA Array
Source paper: PMID 15386437, table21

Genes (44):
- AARS1 (alanyl-tRNA synthetase 1)
- AKAP12 (A-kinase anchoring protein 12)
- AQP4 (aquaporin 4)
- ATF4 (activating transcription factor 4)
- ATP6V0B (ATPase H+ transporting V0 subunit b)
- BCAP31 (B cell receptor associated protein 31)
- CCT4 (chaperonin containing TCP1 subunit 4)
- CD40 (CD40 molecule)
- CDK4 (cyclin dependent kinase 4)
- CFHR3 (complement factor H related 3)
- CIB1 (calcium and integrin binding 1)
- CNIH1 (cornichon family member 1)
- DLC1 (DLC1 Rho GTPase activating protein)
- FOSL1 (FOS like 1, AP-1 transcription factor subunit)
- GABARAP (GABA type A receptor-associated protein)
- HSPA1L (heat shock protein family A (Hsp70) member 1 like)
- MAT2A (methionine adenosyltransferase 2A)
- MFGE8 (milk fat globule EGF and factor V/VIII domain containing)
- MOK (MOK protein kinase)
- MT1G (metallothionein 1G)
- MT1H (metallothionein 1H)
- MT1X (metallothionein 1X)
- MYC (MYC proto-oncogene, bHLH transcription factor)
- NDUFA13 (NADH:ubiquinone oxidoreductase subunit A13)
- NME1 (NME/NM23 nucleoside diphosphate kinase 1)
- PDAP1 (PDGFA associated protein 1)
- PDCD1 (programmed cell death 1)
- PFN1 (profilin 1)
- PMS2 (PMS1 homolog 2, mismatch repair system component)
- POLR2J2 (RNA polymerase II subunit J2)
- PSMB5 (proteasome 20S subunit beta 5)
- PSMD2 (proteasome 26S subunit ubiquitin receptor, non-ATPase 2)
- PTP4A1 (protein tyrosine phosphatase 4A1)
- RAB40B (RAB40B, member RAS oncogene family)
- RPL10 (ribosomal protein L10)
- RPL32 (ribosomal protein L32)
- SAP30BP (SAP30 binding protein)
- SLC3A2 (solute carrier family 3 member 2)
- SLC7A5 (solute carrier family 7 member 5)
- STK38L (serine/threonine kinase 38 like)
- TMSB10 (thymosin beta 10)
- TPM2 (tropomyosin 2)
- USPL1 (ubiquitin specific peptidase like 1)
- VIM (vimentin)
